Organism: Mus musculus
Source: Mouse Genome Informatics, Mammalian Phenotype annotations of single-gene genotypes

Genes whose perturbation gives this phenotype (1):
- Cxcl10 (C-X-C motif chemokine ligand 10): Cxcl10<tm1Adl>/Cxcl10<tm1Adl> PMID:11907072

Phenotype: increased susceptibility to Hepadnaviridae infection
increase in the likelihood that an organism will develop ill effects from infection with a Hepadnaviridae virus or from components of or toxins produced by a Hepadnaviridae virus
Identifier: MP:0020925
Parent terms: is a increased susceptibility to Ortervirales infection; is a abnormal susceptibility to Hepadnaviridae infection
